Relations of Homo sapiens OSTF1 in curated interaction databases, through Pathway Commons

OSTF1 interacts with ACTB (BIND/BioGRID) [PMID 15135048]; ACVR1 (BioGRID) [PMID 36736316]; ADAM15 (IntAct) [PMID 25825872]; ADAM8 (IntAct) [PMID 25825872]; ADI1 (IntAct/BioGRID) [PMID 17353931]; AGR2 (BioGRID) [PMID 30575818, 32296183]; APP (BioGRID) [PMID 21832049]; BCAR1 (BioGRID) [PMID 33001583]; BMPR1A (BioGRID) [PMID 36736316]; BORCS6 (BioGRID) [PMID 32296183]; CALM1 (BioGRID) [PMID 33961781, 35271311]; CALM2 (BioGRID) [PMID 33961781, 35271311]; CALM3 (BioGRID) [PMID 33961781, 35271311]; CBL (BIND/BioGRID/HPRD) [PMID 15135048]; CBLB (BioGRID) [PMID 32296183]; CCDC33 (BioGRID) [PMID 32296183]; CCR1 (BioGRID) [PMID 33961781]; CHMP2A (IntAct/BioGRID) [PMID 28514442, 33961781]; CLEC3B (IntAct/BioGRID) [PMID 17353931]; CLNS1A (BioGRID) [PMID 22939629]; CRX (BioGRID) [PMID 32296183]; CTDSP1 (BioGRID) [PMID 32296183]; CUEDC1 (BioGRID) [PMID 32296183]; CUL3 (BioGRID) [PMID 33961781]; DPPA4 (BioGRID) [PMID 32296183].
OSTF1 interacts with DTX3 (BioGRID) [PMID 32296183]; EFS (IntAct/BioGRID) [PMID 25416956, 32296183]; ELAVL1 (BioGRID) [PMID 19322201]; ERRFI1 (BioGRID) [PMID 20351267]; EXT1 (IntAct/BioGRID) [PMID 17353931]; FABP4 (IntAct/BioGRID) [PMID 17353931]; FASLG (IntAct/BioGRID) [PMID 19807924]; FBXO7 (BioGRID) [PMID 27503909]; FOXA1 (BioGRID) [PMID 27926873]; GAPDH (IntAct/BioGRID) [PMID 21900206]; GGN (BioGRID) [PMID 32296183]; GOT1 (BioGRID) [PMID 33961781]; HES7 (BioGRID) [PMID 32296183]; HNRNPL (BioGRID) [PMID 28611215]; HTT (IntAct/BioGRID) [PMID 17500595, 23275563]; IMMP1L (IntAct/BioGRID) [PMID 31617661]; IMMP2L (IntAct/BioGRID) [PMID 31617661]; KHDRBS1 (BioGRID) [PMID 22745667]; KLHL42 (IntAct/BioGRID) [PMID 28514442, 32296183, 33961781]; LATS1 (BioGRID) [PMID 32296183]; LMNA (BioGRID) [PMID 24623722]; MAPK6 (IntAct/BioGRID) [PMID 21900206]; MED19 (BioGRID) [PMID 32296183]; MED28 (IntAct/BioGRID) [PMID 16964398]; MEOX2 (BioGRID) [PMID 32296183].
OSTF1 interacts with MYO1E (IntAct/BioGRID) [PMID 28514442, 33961781, 35271311]; MYO1F (IntAct/BioGRID) [PMID 28514442, 33961781]; NFYC (BioGRID) [PMID 32296183]; NUDCD2 (BioGRID) [PMID 22939629]; NUTM1 (BioGRID) [PMID 32296183]; NUTM2F (BioGRID) [PMID 32296183]; PBX4 (BioGRID) [PMID 32296183]; PGAP2 (BioGRID) [PMID 33961781]; PICK1 (BioGRID) [PMID 32296183]; POP4 (IntAct/BioGRID) [PMID 28514442, 33961781]; PRRG4 (IntAct/BioGRID) [PMID 23873930]; PXDNL (IntAct/BioGRID) [PMID 28514442, 33961781]; REL (IntAct/BioGRID) [PMID 25416956, 32296183]; RP2 (IntAct/BioGRID) [PMID 26186194, 28514442, 32296183, 33961781]; SDCBP (IntAct/BioGRID) [PMID 25416956, 32296183]; SF1 (BioGRID) [PMID 32296183]; SF3A2 (BioGRID) [PMID 32296183]; SMN1 (IntAct/HPRD) [PMID 11551898]; SMN2 (IntAct/HPRD) [PMID 11551898]; SNW1 (BioGRID) [PMID 32296183]; SOCS7 (BioGRID) [PMID 32296183]; SRC (BioGRID) [PMID 15135048]; SYNGAP1 (BioGRID) [PMID 32296183]; TGFBR1 (BioGRID) [PMID 36736316]; TMEM185A (IntAct/BioGRID) [PMID 26186194, 28514442, 33961781].
OSTF1 interacts with TPM3 (BioGRID) [PMID 26344197]; TPM4 (BioGRID) [PMID 26344197]; TRIB3 (BioGRID) [PMID 32296183]; TRIM54 (IntAct/BioGRID) [PMID 25416956]; VPS37B (BioGRID) [PMID 32296183]; WASF1 (BioGRID) [PMID 32296183]; WASHC1 (BioGRID) [PMID 32296183]; WASL (BioGRID) [PMID 32296183]; YPEL3 (BioGRID) [PMID 32296183]; ZBTB42 (BioGRID) [PMID 32296183]; ZBTB7B (BioGRID) [PMID 32296183]; ZNF655 (BioGRID) [PMID 32296183]; ZNF688 (BioGRID) [PMID 32296183]; ZNF785 (BioGRID) [PMID 32296183].
OSTF1 is in a complex with CBL (CORUM) [PMID 15135048]; SRC (CORUM) [PMID 15135048].